Organism: Mus musculus
Source: miEAA, miRWalk GO mature

microRNAs (18):
- mmu-miR-297a-5p
- mmu-miR-362-5p
- mmu-miR-758-3p
- mmu-miR-451a
- mmu-miR-15a-5p
- mmu-miR-223-3p
- mmu-miR-190a-5p
- mmu-miR-181a-5p
- mmu-miR-9-5p
- mmu-miR-96-5p
- mmu-miR-503-5p
- mmu-miR-324-3p
- mmu-miR-34b-5p
- mmu-miR-149-5p
- mmu-miR-122-5p
- mmu-miR-7b-5p
- mmu-miR-708-5p
- mmu-miR-340-5p

microRNA set: GO0001750 photoreceptor outer segment
